Disease: spastic quadriplegic cerebral palsy 2
Species: Xenopus tropicalis
Database: Alliance of Genome Resources disease annotations
Description: A spastic quadriplegic cerebral palsy that has material basis in deletion of the ANKRD15 gene (KANK1) inherited on the paternal allele.
Identifier: DOID:0081360
Synonyms: CPSQ2; KANK1-RELATED CONDITION; KANK1- RELATED DISORDER
Parent terms: is a spastic quadriplegic cerebral palsy
Evidence codes: IEA electronic annotation

Associated genes (1):
- kank1 (KN motif and ankyrin repeat domains 1): implicated via orthology, IEA based on KANK1 (Hsa)
